Organism: Rattus norvegicus
Source: Gene Ontology annotations
Aspect: biological process
Evidence codes: IBA biological aspect of ancestor; IEA electronic annotation; ISO sequence orthology; ISS sequence or structural similarity

Genes annotated directly (5):
- Ddx4 (DEAD-box helicase 4): involved in, ISO
- Gtsf1 (gametocyte specific factor 1): involved in, IEA; ISO
- Piwil4 (piwi-like RNA-mediated gene silencing 4): involved in, ISS; ISO
- Piwil2 (piwi-like RNA-mediated gene silencing 2): involved in, ISO
- Tdrd12 (tudor domain containing 12): involved in, IBA

GO term: secondary piRNA processing
A process leading to the generation of a functional secondary piRNA, involving a self-perpetuating piRNA loop, often called the ping-pong cycle, in which piRNAs are amplified by pairing with complementary transcripts (for example the transposable element mRNA target). In Drosophila, the processing involves the piwi proteins aubergine and Argonaute 3 and in mice, the piwi proteins Piwil2 and Piwil4.
Identifier: GO:0140965
Synonyms: ping-pong derived piRNA; secondary piRNA biogenesis; secondary PIWI-associated RNA processing
Parent terms: is a piRNA processing
